GO term: positive regulation of cardiac muscle cell differentiation
Species: Sus scrofa
Database: Gene Ontology annotations
Description: Any process that activates or increases the frequency, rate or extent of cardiac muscle cell differentiation.
Identifier: GO:2000727
Synonyms: positive regulation of cardiomyocyte differentiation
Parent terms: is a positive regulation of striated muscle cell differentiation; is a positive regulation of cardiocyte differentiation; is a regulation of cardiac muscle cell differentiation
Regulates: positively regulates cardiac muscle cell differentiation
Aspect: biological process
Evidence codes: IEA electronic annotation; ISS sequence or structural similarity

Genes annotated directly (4):
- MEF2C (myocyte enhancer factor 2C): involved in, ISS
- MYOCD (myocardin): involved in, IEA
- ARRB2 (arrestin beta 2): involved in, IEA
- TGFB1 (transforming growth factor beta 1): involved in, IEA
